microRNA set: Zfp287
Species: Mus musculus
Database: miEAA, miRTarBase mature

microRNAs (5):
- mmu-miR-182-5p
- mmu-miR-3092-3p
- mmu-miR-3961
- mmu-miR-546
- mmu-miR-96-5p
